Organism: Caenorhabditis elegans
Source: WormEnrichr library GO Biological Process AutoRIF
Set type: genes linked to the term through PubMed papers that mention both

Genes (256):
cki-1 mec-4 his-24 rab-7 sun-1 nmy-2 unc-43 lin-35 kin-29 mes-3 cyb-1 snt-1 mel-28 unc-2 brc-1 rabx-5 hal-3 slt-1 sup-35 mml-1 pqm-1 lov-1 bub-1 rep-1 sup-37
glo-3 mex-5 dyf-11 pha-1 tir-1 lars-1 daf-2 rad-51 mdl-1 dyf-19 unc-6 dpy-27 ced-4 mxl-2 spe-12 unc-116 spe-8 poml-1 ify-1 zen-4 lgg-2 mnr-1 ppfr-1 pat-3 lgg-1
rab-3 ctn-1 islo-1 ego-1 dpy-30 ooc-5 cav-2 mdt-6 unc-52 sir-2.1 unc-112 rab-5 set-1 hpl-1 smc-4 spe-29 hrg-11.3 unc-96 wrm-1 mig-5 tbc-2 air-2 unc-16 aex-6 hlh-30
eak-7 dyn-1 ina-1 inpp-5K dyb-1 leo-1 strd-1 igdb-2 egl-4 ppfr-4 sur-6 mop-25.2 unc-62 klp-18 gcy-33 spe-19 unc-40 drh-3 Y82E9BR.3 syp-2 zip-3 puf-8 lin-3 mpz-1 unc-98
erm-1 dsh-2 mdt-30 mec-6 deb-1 dma-1 slo-1 mes-2 sax-3 paxt-1 agef-1 zif-1 pph-4.1 syp-4 tcc-1 atn-1 pafo-1 mbk-2 pal-1 tpxl-1 cosa-1 prde-1 npp-19 rsa-2 hcf-1
mes-4 jamp-1 npp-15 par-3 lin-2 apr-1 apl-1 hda-4 srgp-1 skp-1 lig-4 lin-59 pdl-1 lin-10 sup-17 vps-39 chs-1 hsp-16.2 ubc-18 duox-2 him-10 hsp-4 lin-7 let-23 egl-1
zyg-12 rtfo-1 wdr-46 vab-1 ari-1.1 tsp-12 egg-4 lin-39 let-19 pkc-3 daf-18 mex-3 glp-1 cdk-1 egg-5 sas-5 myrf-1 tsp-14 goa-1 skpo-1 dnc-2 arf-1 dli-1 sand-1 npp-11
dlc-1 ltah-1.1 let-721 icd-1 snpc-4 skpt-1 cdk-8 let-99 lin-5 hpl-2 mett-10 try-5 glb-5 pph-6 farl-11 mex-6 unc-95 ceh-20 sax-7 lim-9 msh-5 lin-56 unc-23 daf-16 mesp-1
let-92 mdt-28 unc-41 bli-3 dnc-1 mes-6 san-1 par-6 syp-3 ced-10 gcy-35 lrk-1 mef-2 unc-101 mec-10 pie-1 sys-1 lin-23 paa-1 xrn-2 smo-1 nsy-1 zhp-3 unc-5 dnc-3
wts-1 xbp-1 fbf-1 cash-1 gpr-1 spn-4 egg-3 npp-8 vab-2 pat-6 unc-97 mdf-1 lin-15A spe-27 lin-8 ced-3 scpl-1 myrf-2 npp-14 klp-7 lem-2 cil-7 cdc-73 saps-1 sup-36
gck-1 ctr-9 pos-1 pat-4 htz-1 brd-1

Set: protein complex localization (GO:0031503)
